Compound: scopolamine
Species: Homo sapiens
Database: DSigDB
Evidence: PubChem bioassay activity

Targets (1):
- EHMT2 (euchromatic histone lysine methyltransferase 2): Potency 11.2202 uM
